Isocitrate dehydrogenase (IDH)
Therapeutic Target Database, successful target

Gene: IDH1; IDH2; IDH3A; IDH3B; IDH3G
Synonyms: Isocitrate dehydrogenase [NAD]
Class: CH-OH donor oxidoreductase
Function: It may tightly associate or interact with the pyruvate dehydrogenase complex. Plays a role in intermediary metabolism and energy production.

Drugs by highest clinical status
Approved: ENASIDENIB MESYLATE (inhibitor)
Phase 3: AG-221 (inhibitor); AG-881 (inhibitor)
